Organism: Homo sapiens
Source: DSigDB
Evidence: text mining of abstracts

Genes named with it (5):
- CYGB (cytoglobin): PMID 24796891, 24400699, 21746968, 23441978, 22577882, 24516901
- CYP2B6 (cytochrome P450 family 2 subfamily B member 6): PMID 23121379, 24796891, 23506555, 21746968, 23441978
- CYP2C8 (cytochrome P450 family 2 subfamily C member 8): PMID 24400699, 23441978, 23441978, 21899476, 21899476, 21899476
- HLP (hyperkeratosis lenticularis perstans): PMID 22918158, 21947399, 21746968, 22577882, 21899476
- POTEM (POTE ankyrin domain family member M): PMID 22891714, 23419113, 19841149, 24508128, 20305333, 24979951

Compound: Artemether
